Compound: Kinome_1156
Species: Homo sapiens
Database: DSigDB
Evidence: kinase inhibitor profiling, Roche panel

Targets (3):
- PRKACA (protein kinase cAMP-activated catalytic subunit alpha): Ki 12.5893 nM
- PRKG1 (protein kinase cGMP-dependent 1): Ki 7.94328 nM
- ROCK1 (Rho associated coiled-coil containing protein kinase 1): Ki 2.51189 nM
